clathrin-dependent endocytosis of virus by host cell
Mus musculus, Gene Ontology annotations

Any clathrin-mediated endocytosis that is involved in the uptake of a virus into a host cell. Begins by invagination of a specific region of the host cell plasma membrane around the bound virus to form a clathrin-coated pit, which then pinches off to form a clathrin-coated endocytic vesicle containing the virus.

Identifier: GO:0075512
Synonyms: clathrin-mediated endocytosis of virus by host cell; viral penetration via clathrin-mediated endocytosis
Parent terms: is a receptor-mediated endocytosis of virus by host cell; is a clathrin-dependent endocytosis
Aspect: biological process
Evidence codes: IBA biological aspect of ancestor

Genes annotated directly (1):
- Siglec1 (sialic acid binding Ig-like lectin 1, sialoadhesin): involved in, IBA
